Disease: D-glyceric aciduria
Species: Homo sapiens
Database: Alliance of Genome Resources disease annotations
Description: An inherited metabolic disorder characterized by impaired serine and fructose metabolism resulting in elevated excretion of D-glyceric acid that has material basis in homozygous or compound heterozygous mutation in the GLYCTK gene on chromosome 3p21.2.
Identifier: DOID:0111626
Synonyms: deficiency of glycerate kinase; D-glycerate kinase deficiency; D-Glyceric Acidemia; D-Glycericacidemia; glycerate kinase deficiency; GLYCTK-RELATED CONDITION
Parent terms: is a autosomal recessive disease; is a carbohydrate metabolic disorder
Evidence codes: IAGP association of genotype and phenotype

Associated genes (1):
- GLYCTK (glycerate kinase): implicated, IAGP
